Gene set: RNA helicase activity (GO:0003724)
Species: Caenorhabditis elegans
Database: WormEnrichr library GO Molecular Function AutoRIF
Set type: genes linked to the term through PubMed papers that mention both

Genes (19):
atl-1 cgh-1 chk-1 dhcr-24 drh-1 drh-3 ego-1 ekl-1 fem-3 fog-1 fog-2 laf-1 mel-46 mog-1 pyr-1 rcq-5 rde-4 rrf-1 wrn-1
